# CELL CORTEX

Organism: Homo sapiens
Source: Enrichr library COMPARTMENTS Curated 2025
Set type: proteins located in a subcellular compartment
Resource: https://compartments.jensenlab.org/Search

Genes (205):
ACTN1, ACTN2, ACTN3, ACTN4, ACTR1A, ACTR2, AKAP13, AKT1, AKT2, ANLN, ARF6, ARFIP2, ARHGAP32, ARHGAP33, ARV1, ASPH, BSN, C2CD2L, C2CD5, CAPN2, CAPZA1, CAPZA2, CAPZA3, CD302, CEP85,
CIB2, CLASP1, CLASP2, CLIP1, CLIP2, CLIP3, CLIP4, CLTA, CLTB, CNKSR1, COBL, CORO1A, COTL1, CTNNB1, CTSZ, CTTN, CYTIP, DBN1, DBNL, DCTN1, DLC1, DNAJC5, DYNC1H1, ECT2, EEF1A1,
ENO1, EPB41, EPB41L2, EPS8, ERC1, ERC2, ERMN, EXOC1, EXOC2, EXOC3, EXOC3L1, EXOC3L4, EXOC4, EXOC5, EXOC6, EXOC6B, EXOC7, EXOC8, EZR, FAM110A, FAM110C, FER, FGF1, FGFR2, FLNB,
FMN2, FMNL1, FNBP1, FRY, FRYL, GIPC1, GMFB, GMFG, GNAI1, GPSM2, GRK4, GRM7, GSN, GYPC, GYS2, HIP1, HIP1R, INSC, IQGAP1, IQGAP2, IQGAP3, KANK1, KCNC3, KHDC3L, KIAA1614,
KNCN, LANCL2, LASP1, LLGL1, LLGL2, MAEA, MAPRE1, MELK, MISP, MKLN1, MLPH, MYADM, MYH10, MYH9, MYL12B, MYO1A, MYO5B, MYO6, MYO9B, MYRIP, NEDD4, NLRP5, NSMF, NUMA1, OOEP,
OSBPL8, OSR1, PAFAH1B1, PARD3, PARD3B, PARD6A, PARD6B, PARD6G, PCLO, PFN1, PFN4, PHLDB1, PHLDB2, PIEZO1, PIEZO2, PLEKHH2, PPFIA1, PPFIBP1, PRKD2, PTK2B, RDX, RHOA, RIMS1, RIMS2, RIMS3,
RIMS4, RNASE1, RTKN, RYR1, SAPCD2, SCIN, SELE, SEPTIN1, SEPTIN10, SEPTIN11, SEPTIN12, SEPTIN14, SEPTIN2, SEPTIN3, SEPTIN4, SEPTIN5, SEPTIN6, SEPTIN7, SEPTIN8, SEPTIN9, SHROOM1, SHROOM3, SHROOM4, SLC2A1, SLC4A1,
SNCA, SPINK5, SPIRE1, SPIRE2, SPRR4, SPTA1, SPTAN1, SPTB, SPTBN1, SPTBN2, SPTBN4, SPTBN5, STIM1, STIMATE, STK39, TBCB, TCHP, TLE6, TMC2, TMEM250, TNFAIP2, TRIP10, TRPC4, TRPV4, TSC1,
UNC13A, UNC13B, UNC13C, VCL, WDR1
